microRNA set: delta-catenin binding (GO:0070097)
Species: Mus musculus
Database: miEAA, GO Annotations indirect mature

microRNAs (24):
mmu-miR-185-5p mmu-miR-1954 mmu-miR-425-5p mmu-miR-532-3p mmu-miR-203-5p mmu-miR-3106-5p mmu-miR-9-5p mmu-miR-690 mmu-miR-434-3p mmu-miR-670-5p mmu-miR-758-3p mmu-miR-1199-5p mmu-miR-544-3p mmu-miR-17-5p mmu-miR-3971 mmu-miR-200a-3p mmu-miR-34b-5p mmu-miR-362-5p mmu-miR-546 mmu-miR-155-5p mmu-miR-680 mmu-miR-324-3p mmu-miR-24-3p mmu-miR-129-5p
